proteasome regulatory particle, base subcomplex
Homo sapiens, Gene Ontology annotations

The subcomplex of the proteasome regulatory particle that directly associates with the proteasome core complex.

Identifier: GO:0008540
Parent terms: is a protein-containing complex; part of proteasome regulatory particle
Aspect: cellular component
Evidence codes: IBA biological aspect of ancestor; IDA direct assay

Genes annotated directly (3):
- PSMD10 (proteasome 26S subunit, non-ATPase 10): colocalizes with, IDA PMID:19490896
- PSMD5 (proteasome 26S subunit, non-ATPase 5): colocalizes with, IDA PMID:19412159; IDA PMID:19490896
- PSMD9 (proteasome 26S subunit, non-ATPase 9): colocalizes with, IDA PMID:19490896; IBA

Genes annotated directly: part of, IBA (9):
PSMC1 PSMC2 PSMC3 PSMC4 PSMC5 PSMC6 PSMD1 PSMD2 PSMD4
